Organism: Homo sapiens
Source: Rat Genome Database disease ontology annotations
Evidence codes: EXP inferred from experiment; HEP high-throughput expression pattern; IAGP association of genotype and phenotype; IDA direct assay; IEP expression pattern; IMP mutant phenotype; ISO sequence orthology; ISS sequence or structural similarity

Genes annotated directly (206):
- ABCB1: ISO PMID:22112382
- ABCB4: EXP from CTD PMID:20040336
- ABCC2: EXP from CTD PMID:29341352 | severity, IAGP PMID:18926681
- ABCC3: ISO PMID:22112382
- ABCG5: disease progression, ISO PMID:23117815
- ABCG8: disease progression, ISO PMID:23117815
- ACACA: treatment, ISO PMID:26394137
- ACACB: treatment, ISO PMID:26394137
- ACADM: treatment, ISO PMID:23076603
- ACADVL: treatment, ISO PMID:22569299; ISO PMID:23076603
- ACE: EXP from CTD PMID:21664615
- ACO1 (aconitase 1): ISO PMID:23805238
- ACTB: ISO PMID:25282656
- ADAMTS13: ISO PMID:19652891
- ADH1A: EXP from CTD PMID:29718361
- ADH1B: EXP from CTD PMID:29718361
- ADH4: EXP from CTD PMID:29718361
- ADIPOQ: EXP from CTD PMID:20415685; IEP PMID:15239085; ISO PMID:19606393; 3 more | disease progression, IEP PMID:18713296 | susceptibility, IAGP PMID:22269154; IAGP PMID:26042596
- ADIPOR2: ISO PMID:17006986 | severity, IEP PMID:19422483 | susceptibility, IAGP PMID:25345946; ISO PMID:29569260 | treatment, ISO PMID:25536648; ISO PMID:26770322
- ADRB3 (adrenoceptor beta 3): IAGP PMID:15318095
- AHCY: EXP from CTD PMID:29127188
- AHR: EXP from CTD PMID:29416063; ISO PMID:23508103
- AKT1: susceptibility, IAGP PMID:37525829 | treatment, ISO PMID:30186875
- ALDH1A1: EXP from CTD PMID:29718361
- ALDH1B1: EXP from CTD PMID:29718361
- ALDH2: EXP from CTD PMID:29718361 | susceptibility, IAGP PMID:27214654 | treatment, ISO PMID:25392542; ISO PMID:31026768
- ALDH4A1: EXP from CTD PMID:29718361
- ALOX15: ISO PMID:20967760
- APOA1: treatment, ISO PMID:26420354
- APOE: ISO PMID:21184788
- APOH (apolipoprotein H): EXP from CTD PMID:35654975
- AR: ameliorates, ISO PMID:36555703
- ATG7: treatment, ISO PMID:31787541
- ATP5F1A: ISO PMID:25222487
- ATP5F1B: EXP from CTD PMID:25666834
- AZGP1: treatment, ISO PMID:27982256
- B3GAT1: EXP from CTD PMID:24211274
- BECN1: treatment, ISO PMID:31787541
- C1QC: EXP from CTD PMID:35789393
- CA3: ISO PMID:35108454
- CAT: EXP from CTD PMID:29718361
- CCL2: ISO PMID:25813056 | severity, IEP PMID:24927058
- CCL5: IEP PMID:27639593 | disease progression, ISO PMID:27639593 | treatment, ISO PMID:27639593
- CCR2: susceptibility, IAGP PMID:26591766
- CD14: EXP from CTD PMID:20353583
- CD163: exacerbates, IEP PMID:31027316
- CD36: ISO PMID:21216282; ISO PMID:24280415
- COBLL1: EXP from CTD PMID:35654975
- COL1A1: treatment, ISO PMID:17241878; ISO PMID:23703580
- CPT1A (carnitine palmitoyltransferase 1A): EXP from CTD PMID:29289645 | treatment, ISO PMID:31211621
- CREB1: treatment, ISO PMID:28770225
- CSF2: EXP from CTD PMID:21664615
- CXCL10: treatment, ISO PMID:28824718
- CYP17A1: EXP from CTD PMID:15706422
- CYP1A2: EXP from CTD PMID:27565560
- CYP27B1: ISO PMID:29710028
- CYP2E1: EXP from CTD PMID:26428356; ISO PMID:26703967 | treatment, ISO PMID:25317811; ISO PMID:28458161
- DGAT2: IMP PMID:17618857 | treatment, ISO PMID:24166662; ISO PMID:26394137
- ECH1: treatment, ISO PMID:31961704
- EIF2AK1: EXP from CTD PMID:29289645
- ESR1: EXP from CTD PMID:34274649
- EZH2: ISO PMID:24351808
- F2: EXP from CTD PMID:22841818
- FAS: EXP from CTD PMID:23127599
- FASN: treatment, ISO PMID:26394137
- FGF21: EXP from CTD PMID:26797127 | severity, ISO PMID:32195457
- FGFR1: severity, ISO PMID:32195457
- FLNA: EXP from CTD PMID:37740811
- FOLR2: EXP from CTD PMID:30794826
- FOXO1: treatment, ISO PMID:30186875
- FTO: EXP from CTD PMID:35654975; ISO PMID:23329013
- G6PC1: ISO PMID:30100243 | treatment, ISO PMID:27840945
- G6PD: treatment, ISO PMID:20211032
- GGT1 (gamma-glutamyltransferase 1): IEP PMID:23730648
- GNMT: EXP from CTD PMID:31086990
- GPAM: treatment, ISO PMID:26394137
- GPT: EXP from CTD PMID:35654975; IEP PMID:22922605; ISO PMID:18710424 | severity, IEP PMID:24768200
- GPT2: IEP PMID:22922605; ISO PMID:18710424
- GPX1: treatment, ISO PMID:24597775
- GSR: treatment, ISO PMID:24622831
- GSTA1: EXP from CTD PMID:23643483
- GSTK1: treatment, ISO PMID:28849192
- GSTM1: EXP from CTD PMID:23643483
- GSTP1: EXP from CTD PMID:23643483
- GSTT1: EXP from CTD PMID:23643483
- HADHA: ISO PMID:24782632
- HAMP: IEP PMID:28051796; IEP PMID:29871592
- HFE: IAGP PMID:11473047; IAGP PMID:9453491
- HMGCR: ISO PMID:19913842 | disease progression, ISO PMID:23117815
- HP: IEP PMID:21806828; ISO PMID:21806828
- HTR2A: IEP PMID:33081272 | treatment, ISO PMID:35732081
- HTR2B: IEP PMID:33081272
- IDE: ISO PMID:26576191
- IDH2: severity, ISO PMID:29861476 | susceptibility, ISO PMID:31064654
- IFI30: EXP from CTD PMID:35654975
- IFNA2: IEP PMID:30602382
- IFNL4: severity, IAGP PMID:25740255
- IGF1: susceptibility, ISO PMID:24275070
- IGF1R: susceptibility, ISO PMID:24275070
- IGFBP7: ISO PMID:31805951 | disease progression, HEP PMID:35312185; HEP PMID:36034446 | treatment, ISO PMID:31397492
- IKBKG: EXP from CTD PMID:21115542
- IL10: severity, IEP PMID:25894568
- IL13: IEP PMID:18802068
- IL18 (interleukin 18): IEP PMID:20422882 | severity, IEP PMID:28660148 | treatment, ISO PMID:24006666
- IL1A: EXP from CTD PMID:21664615
- IL1B: EXP from CTD PMID:32613381; IAGP PMID:27730688
- IL1RN: EXP from CTD PMID:35654975 | severity, IEP PMID:22027586
- IL3: EXP from CTD PMID:21664615
- IL4: EXP from CTD PMID:21664615
- IL6: IAGP PMID:27730688; IEP PMID:18510618
- INS: EXP from CTD PMID:32613381
- INSR: susceptibility, ISO PMID:28468951 | treatment, ISO PMID:29325294
- IRS1: ISO PMID:20846698
- IRS2: ISO PMID:20846698
- JAK2: EXP from CTD PMID:28100771; ISO PMID:18782535
- KLB: EXP from CTD PMID:29289645
- KRT18: IEP PMID:30089409; ISO PMID:29989845 | disease progression, IEP PMID:30839434; ISO PMID:30149902
- LAMA1: EXP from CTD PMID:21664615
- LDLR: EXP from CTD PMID:20938947
- LEP: EXP from CTD PMID:24211274; IEP PMID:18713300; IEP PMID:20476641; 2 more
- LEPR: IAGP PMID:22215535; ISS from MouseDO | susceptibility, IAGP PMID:27257426
- LIF: EXP from CTD PMID:21664615
- LPL: treatment, ISO PMID:27978932; ISO PMID:30214514
- MAPK8 (mitogen-activated protein kinase 8): ISO PMID:27909723 | treatment, ISO PMID:24404139
- MET: disease progression, ISO PMID:24845607
- MFN2: treatment, ISO PMID:26401075
- MIR122: IEP PMID:35769889
- MIR155: IEP PMID:27832630; ISO PMID:27856635
- MIR200B (microRNA 200b): severity, ISO PMID:20548288; ISO PMID:22561871
- MIR20A: IEP PMID:30030064
- MIR22: severity, ISO PMID:32195457 | treatment, ISO PMID:32195457
- MIR34A: IEP PMID:27077736
- MLXIPL: treatment, ISO PMID:26394137
- MLYCD: treatment, ISO PMID:26394137
- MMP1: EXP from CTD PMID:21664615
- MRTFA: EXP from CTD PMID:33779332
- MTHFR (methylenetetrahydrofolate reductase): severity, IAGP PMID:24488901 | susceptibility, IAGP PMID:17563923
- MTTP: EXP from CTD PMID:35654975; IAGP PMID:15094225
- NAMPT: treatment, ISO PMID:27982256
- NFE2L2: EXP from CTD PMID:25294219 | treatment, ISO PMID:23592516
- NGF: IEP PMID:22434756
- NLRP3: EXP from CTD PMID:34274649; ISS from MouseDO
- NOS2: ISO PMID:21948338
- NQO1: EXP from CTD PMID:29289645 | treatment, ISO PMID:28932253
- NR1H4: EXP from CTD PMID:29142166; ISO PMID:29743187 | disease progression, ISO PMID:23117815 | severity, ISO PMID:12971955 | susceptibility, ISO PMID:23700488 | treatment, ISO PMID:30257410
- NR5A2 (nuclear receptor subfamily 5 group A member 2): EXP from CTD PMID:29515023
- NTS: IEP PMID:35769889
- PDK4 (pyruvate dehydrogenase kinase 4): EXP from CTD PMID:29289645
- PEMT: EXP from CTD PMID:29416063
- PHYH: treatment, ISO PMID:29031784
- PKLR: treatment, ISO PMID:26394137
- PLA2G7: IEP PMID:22112193
- PNPLA3: EXP from CTD PMID:18820647; IAGP from ClinVar; IAGP from ClinVar PMID:18820647; 4 more | susceptibility, IAGP PMID:26740948
- PON2: treatment, ISO PMID:22536512
- PPARA: EXP from CTD PMID:23603006 | treatment, ISO PMID:31211621
- PPARD: EXP from CTD PMID:16574099
- PPARG: EXP from CTD PMID:35654975
- PPARGC1A: ISO PMID:21373642 | susceptibility, IAGP PMID:23269818 | treatment, ISO PMID:26394137
- PPARGC1B: treatment, ISO PMID:26394137
- PRDX3: EXP from CTD PMID:34678374
- PRF1: EXP from CTD PMID:24211274
- PRKACA: EXP from CTD PMID:29341352
- PRKCA (protein kinase C alpha): EXP from CTD PMID:29341352
- PRKCD: EXP from CTD PMID:29341352
- PRKCE: EXP from CTD PMID:29341352
- PTEN: EXP from CTD PMID:26023714
- PTGS2: treatment, ISO PMID:26723251
- RAG2: EXP from CTD PMID:24211274
- RARRES2: IEP PMID:23507574; ISO PMID:23507574 | disease progression, ISO PMID:23507574
- RCAN2: EXP from CTD PMID:39710154
- RDX: EXP from CTD PMID:29341352
- RETN (resistin): ISO PMID:20560816
- SAMM50: IAGP PMID:26740948
- SCARB1: EXP from CTD PMID:23127599
- SCD: treatment, ISO PMID:26394137
- SERPINA1: EXP from CTD PMID:35654975
- SERPINB2 (serpin family B member 2): EXP from CTD PMID:21664615
- SERPINE1: IEP PMID:25091195
- SIRT1: EXP from CTD PMID:26026874 | severity, IEP PMID:20033348; IEP PMID:22902550 | treatment, ISO PMID:17498258
- SIRT2: treatment, ISO PMID:22327056
- SIRT3: treatment, ISO PMID:22327056
- SIRT4: ISO PMID:20651844
- SIRT6: treatment, ISO PMID:21373642
- SLC22A4: treatment, ISO PMID:32429274
- SLC22A5: treatment, ISO PMID:32429274
- SOD2: IDA PMID:15094225 | treatment, ISO PMID:24597775
- SREBF1: EXP from CTD PMID:23603006 | disease progression, ISO PMID:29173234 | treatment, ISO PMID:26394137
- STAT3: ISO PMID:18782535
- STC2: EXP from CTD PMID:24097666
- TFF3: ISO PMID:31211621 | treatment, ISO PMID:31211621
- TFRC: ISO PMID:23805238
- TG: sexual dimorphism, IDA PMID:30016121
- TGFB1: EXP from CTD PMID:21664615
- TLR2: sexual dimorphism, ISO PMID:33770523
- TLR4: ISO PMID:23301938 | severity, ISO PMID:22253482 | treatment, ISO PMID:25413054
- TLR9: IEP PMID:28687713
- TM6SF2: EXP from CTD PMID:24531328
- TNF: EXP from CTD PMID:32613381; ISO PMID:19034968 | severity, IEP PMID:25894568 | treatment, ISO PMID:25219124
- TNFAIP3: severity, ISO PMID:27253414
- TNFRSF1B (TNF receptor superfamily member 1B): EXP from CTD PMID:20353583
- TRIB1: EXP from CTD PMID:35654975
- TRIB3: EXP from CTD PMID:29289645
- UCP2: IEP PMID:18308829; ISO PMID:18543254 | treatment, ISO PMID:21359922
- VDR: IEP PMID:27245430; ISO PMID:27245430 | treatment, ISO PMID:27245430
- VLDLR (very low density lipoprotein receptor): EXP from CTD PMID:29289645
- XBP1: EXP from CTD PMID:24097666 | treatment, ISO PMID:26394137

Genes annotated directly: ISS from MouseDO (4):
- ALDH1L2 (aldehyde dehydrogenase 1 family member L2)
- PGRMC1 (progesterone receptor membrane component 1)
- PPDPF (pancreatic progenitor cell differentiation and proliferation factor)
- SIDT2 (SID1 transmembrane family member 2)

Shown not to apply (1):
- IL1B : no association, IAGP PMID:27730688

Further genes annotated to more specific terms (45):
- ABCA1 (ATP binding cassette subfamily A member 1)
- ACER3 (alkaline ceramidase 3)
- ACTA2 (actin alpha 2, smooth muscle)
- ADRA2A (adrenoceptor alpha 2A)
- AMFR (autocrine motility factor receptor)
- ATG12 (autophagy related 12)
- ATG5 (autophagy related 5)
- BIRC3 (baculoviral IAP repeat containing 3)
- BNIP3L (BCL2 interacting protein 3 like)
- CD68 (CD68 molecule)
- CHIT1 (chitinase 1)
- CLDN1 (claudin 1)
- CYP27A1 (cytochrome P450 family 27 subfamily A member 1)
- CYP7A1 (cytochrome P450 family 7 subfamily A member 1)
- GPBAR1 (G protein-coupled bile acid receptor 1)
- HSPA5 (heat shock protein family A (Hsp70) member 5)
- ICAM1 (intercellular adhesion molecule 1)
- IFNG (interferon gamma)
- IRF5 (interferon regulatory factor 5)
- KIF12 (kinesin family member 12)
- MC4R (melanocortin 4 receptor)
- MCL1 (MCL1 apoptosis regulator, BCL2 family member)
- MIR21 (microRNA 21)
- MIR221 (microRNA 221)
- MIR222 (microRNA 222)
- MIR223 (microRNA 223)
- MMP13 (matrix metallopeptidase 13)
- MMP9 (matrix metallopeptidase 9)
- MYD88 (MYD88 innate immune signal transduction adaptor)
- NFKB1 (nuclear factor kappa B subunit 1)
- NOX4 (NADPH oxidase 4)
- NWD1 (NACHT and WD repeat domain containing 1)
- PCK1 (phosphoenolpyruvate carboxykinase 1)
- PDGFRB (platelet derived growth factor receptor beta)
- PINK1 (PTEN induced kinase 1)
- PRKN (parkin RBR E3 ubiquitin protein ligase)
- RIPK3 (receptor interacting serine/threonine kinase 3)
- SERPINF1 (serpin family F member 1)
- SMAD4 (SMAD family member 4)
- SOD1 (superoxide dismutase 1)
- TIMP1 (TIMP metallopeptidase inhibitor 1)
- TXNIP (thioredoxin interacting protein)
- UBD (ubiquitin like modifier D)
- ULK1 (unc-51 like autophagy activating kinase 1)
- VWF (von Willebrand factor)

Disease: metabolic dysfunction-associated steatotic liver disease
A steatotic liver disease characterized by at least one of five specified cardiometabolic risk factors and no other discernible cause with normal to no alcohol use. The five cardiometabolic risk factors are: (1) higher than normal body mass index or waist circumference; (2) higher than normal serum glucose or glycated hemoglobin level, or type 2 diabetes; (3) higher than normal blood pressure or hypertensive treatment; (4) higher than normal plasma triglycerides or lipid lowering treatment; and (5) lower than normal plasma high-density lipoprotein cholesterol.
Identifier: DOID:0080208
Synonyms: MAFLD; MASLD; metabolic-associated fatty liver disease; metabolic dysfunction-associated fatty liver disease; metabolic dysfunction-related steatotic liver disease; NAFL
Parent terms: is a steatotic liver disease
Child terms with annotated genes: metabolic dysfunction-associated steatohepatitis (73)
